chromosome passenger complex localization to spindle midzone
Canis lupus familiaris, Gene Ontology annotations

A cellular protein complex localization that acts on a chromosome passenger complex; as a result, the complex is transported to, or maintained in, a specific location at the spindle midzone. A chromosome passenger complex is a protein complex that contains the BIR-domain-containing protein Survivin, Aurora B kinase, INCENP and Borealin, and coordinates various events based on its location to different structures during the course of mitosis. The spindle midzone is the area in the center of the spindle where the spindle microtubules from opposite poles overlap.

Identifier: GO:0035853
Synonyms: chromosomal passenger complex localization to spindle midzone; chromosome passenger complex localisation to spindle midzone; chromosome passenger complex localization to central spindle; chromosome passenger complex localization to spindle equator; CPC complex localization to spindle midzone; CPC localization to spindle midzone
Parent terms: is a protein-containing complex localization; is a protein localization to cytoskeleton
Aspect: biological process
Evidence codes: IEA electronic annotation

Genes annotated directly (1):
- KLHL21 (kelch like family member 21): involved in, IEA
